Gene list: PMC5850946 F7
Species: Homo sapiens
Database: Enrichr library PFOCR Pathways 2023
Study: PMC5850946
Set type: genes read from a pathway figure of a published paper
Resource: https://pfocr.wikipathways.org/

Genes (19):
RPN1, TRAPPC6A, FGFR4, TMED10, SHH, FGFR2, STX4, TSC2, PDGFRA, MET, FGF17, ETS2, VAMP7, GRB2, PML, COG2, YKT6, KDR, FUT2
